Gene set: LEA1
Species: Saccharomyces cerevisiae
Database: YeastEnrichr library PPI Hubs BioGRID 2018
Set type: interaction partners of the named gene

Genes (93):
- BUD13 (Bud13p)
- PAB1 (polyadenylate-binding protein)
- LSM8 (U4/U6-U5 snRNP complex subunit LSM8)
- SNP1 (U1 snRNP complex subunit SNP1)
- KGD1 (alpha-ketoglutarate dehydrogenase KGD1)
- PRP45 (mRNA splicing protein PRP45)
- PRP46 (mRNA splicing protein PRP46)
- CDC40 (Cdc40p)
- SNU56 (Snu56p)
- PRP4 (U4/U6-U5 snRNP complex subunit PRP4)
- SNU66 (U4/U6-U5 snRNP complex subunit SNU66)
- CUS1 (U2 snRNP complex subunit CUS1)
- LSM6 (U4/U6-U5 snRNP complex subunit LSM6)
- CWC23 (U2-type spliceosomal complex subunit CWC23)
- SYF2 (Syf2p)
- CWC22 (U2-type spliceosomal complex subunit CWC22)
- CCR4 (CCR4-NOT core exoribonuclease subunit CCR4)
- SPP382 (mRNA splicing protein SPP382)
- PRP5 (DEAD-box RNA helicase PRP5)
- SMB1 (mRNA splicing protein SMB1)
- NPL3 (mRNA-binding protein NPL3)
- SNU23 (U4/U6-U5 snRNP complex subunit SNU23)
- CWC21 (U2-type spliceosomal complex subunit CWC21)
- CBC2 (nuclear cap-binding protein subunit CBC2)
- CWC15 (U2-type spliceosomal complex subunit CWC15)
- SNU71 (Snu71p)
- YRA1 (RNA-binding protein YRA1)
- SYF1 (mRNA splicing protein SYF1)
- RSE1 (U2 snRNP complex subunit RSE1)
- SMD1 (mRNA splicing protein SMD1)
- PAP2 (non-canonical poly(A) polymerase PAP2)
- BRR2 (ATP-dependent RNA helicase BRR2)
- SMX3 (mRNA splicing protein SMX3)
- CWC2 (active spliceosome conformation promoter CWC2)
- YJU2 (mRNA splicing protein YJU2)
- NAB2 (mRNA-binding protein NAB2)
- SMD3 (mRNA splicing protein SMD3)
- SRO9 (Sro9p)
- PRP3 (U4/U6-U5 snRNP complex subunit PRP3)
- PRP16 (DEAH-box RNA helicase PRP16)
- LEA1 (U2 snRNP complex subunit LEA1)
- CLF1 (Clf1p)
- SPP381 (U4/U6-U5 snRNP complex subunit SPP381)
- CWC27 (putative peptidylprolyl isomerase CWC27)
- PRP8 (U4/U6-U5 snRNP complex subunit PRP8)
- NTC20 (Ntc20p)
- ECM16 (ATP-dependent RNA helicase ECM16)
- PRP6 (U4/U6-U5 snRNP complex subunit PRP6)
- SMD2 (mRNA splicing protein SMD2)
- URN1 (Urn1p)
- MLP2 (Mlp2p)
- PRP2 (DEAH-box RNA-dependent ATPase PRP2)
- LSM7 (Sm-like protein LSM7)
- CEF1 (Cef1p)
- PBP1 (Pbp1p)
- SMX2 (mRNA splicing protein SMX2)
- LUC7 (Luc7p)
- AIM4 (Aim4p)
- HSH155 (U2 snRNP complex subunit HSH155)
- PRP21 (Prp21p)
- MUD1 (Mud1p)
- LSM4 (U6 snRNA complex subunit LSM4)
- ECM2 (Pre-mRNA-splicing factor ECM2)
- SNU114 (U5 snRNP GTPase SNU114)
- GTS1 (Gts1p)
- SME1 (mRNA splicing protein SME1)
- PRP42 (mRNA splicing protein PRP42)
- PRP43 (DEAH-box ATP-dependent RNA helicase PRP43)
- PRP38 (U4/U6-U5 snRNP complex subunit PRP38)
- SNT309 (Snt309p)
- STO1 (Sto1p)
- BRR1 (Brr1p)
- MSL1 (U2 snRNP complex subunit MSL1)
- BRE5 (Bre5p)
- YSF3 (U2 snRNP complex subunit YSF3)
- PRP19 (E3 ubiquitin-protein ligase PRP19)
- LSM12 (Lsm12p)
- ISY1 (Isy1p)
- HSH49 (U2 snRNP complex subunit HSH49)
- DHH1 (DExD/H-box ATP-dependent RNA helicase DHH1)
- GIS2 (mRNA-binding translational activator GIS2)
- CWC25 (U2-type spliceosomal complex subunit CWC25)
- PRP40 (snoRNA-splicing protein PRP40)
- PRP31 (U4/U6-U5 snRNP complex subunit PRP31)
- DED1 (DEAD-box ATP-dependent RNA helicase DED1)
- PRP22 (DEAH-box ATP-dependent RNA helicase PRP22)
- PRP39 (Prp39p)
- PRP11 (spliceosome assembly protein PRP11)
- EBS1 (Ebs1p)
- UBP3 (mRNA-binding ubiquitin-specific protease UBP3)
- NAM8 (Nam8p)
- PRP9 (SF3a splicing factor complex subunit PRP9)
- YHC1 (Yhc1p)
